Organism: Homo sapiens
Source: Enrichr library Orphanet Augmented 2021
Set type: genes associated with a disease
Resource: http://www.orphadata.org/

Genes (101):
MCFD2 NUCKS1 IARS1 LMAN1 IPO7 ANLN PTPN14 YES1 B3GALNT2 LAMC1 MYH10 ZMYM4 TASOR2 KTN1 ADGRA3 KPNB1 BMS1 FKTN GPR176 LARP1 KCTD3 GTF3C4 ENAH SKIC3 KIF7
GPX8 PDS5A MTHFD1L POLR3A KIRREL1 SEPTIN11 ANKRD50 CAND1 DOCK7 MIB1 CPSF2 CANX EXTL2 XPO1 LAMB1 SUPT16H HEATR1 PRKDC UGGT1 XPOT TSR1 UBE3C AC090094 HERC2 TNPO1
CALU POGLUT2 EIF2AK4 IPO5 RAB23 ANKRD17 QSER1 TARS1 UTP20 EPRS1 CKAP5 SEC23A NLN URB1 DYNC1H1 PRKCI LUZP1 ECPAS RCN1 HDLBP DCBLD2 PTPN11 NAA15 PSMD1 GSTCD
G3BP1 RAI14 RASSF8 LARS1 IPO9 TCAF1 RDX BAZ1B ASCC3 ACACA EHBP1 EMC1 CAPRIN1 LRPPRC CDC27 RAB40A FAT1 PPFIBP1 POLR1A FKBP14 CLTC CFAP97 ALS2 FXR1 WWC2
EIF3A

Gene list: Pulmonary capillary hemangiomatosis ORPHA:199241
